GOBP_THYMIC_T_CELL_SELECTION
Homo sapiens, MSigDB 2026.2.Hs, GO biological process

thymic T cell selection

Exact source: GO:0045061

Members (27):
AIRE, CCR7, CD3D, CD3E, CD3G, FOXN1, GLI3, JAG2, NFATC3, PSMA1, PSMA2, PSMA3, PSMA4, PSMA5, PSMA6, PSMA7, PSMB1, PSMB10, PSMB11, PSMB2, PSMB3, PSMB4, PSMB9, PTPN2, SHH,
TOX, ZAP70
